# Mbd2

Organism: Mus musculus
Source: miEAA, TransmiR Transcription factors precursor

microRNAs (1):
mmu-mir-6236
